Structure: adult prothoracic gland innervating neuron PG-LP
Species: Drosophila melanogaster
Database: Alliance of Genome Resources curated wild-type expression
Description: Neuron that secretes prothoracicotropic hormone that is present at least during the pharate adult stage. It innervates the prothoracic gland, which deteriorates during metamorphosis. It has its soma in the superior lateral protocerebrum, where it also arborizes in close proximity to s-LNv neurons. It is involved in regulating the circadian rhythm of adult eclosion (Selcho et al., 2017).
Identifier: FBbt:00048045
Synonyms: adult l-NSC PTTH; adult prothoracic gland innervating neurosecretory neuron of the lateral protocerebrum
Parent terms: is a primary neuron; is a adult neurosecretory cell of pars lateralis

Genes expressed here (2):
- AstA-R1 (Allatostatin A receptor 1): (pupal stage, in situ reporter) PMID:30799245
- Ptth (Prothoracicotropic hormone): (pharate adult stage, in situ reporter) PMID:28555616
